# MP_ABNORMAL_EPITHALAMUS_MORPHOLOGY

Organism: Mus musculus
Source: MSigDB 2026.2.Mm, Mammalian Phenotype Ontology

any structural anomaly of the small dorsomedial area of the thalamus including the habenular nuclei and associated fiber bundles, the pineal body, and the epithelial roof of the third ventricle

Members (21):
4933434E20Rik, Agtr2, Brd2, Cdkn1b, Chd7, Chtop, Gli3, Maz, Morc2a, Mycbp2, Nrp2, Pou4f1, Psph, Rpgrip1l, Sema3f, Setd5, Sh3pxd2a, Smg9, Trim67, Trp53bp2, Zg16

Exact source: MP:0000840
